increased rRNA precursor level
Schizosaccharomyces pombe, PomBase single-locus phenotype annotations

A cell phenotype observed in the vegetative growth phase of the life cycle in which the amount of any rRNA precursor measured in a cell is higher than normal.

Identifier: FYPO:0003600
Synonyms: increased rRNA precursor level during vegetative growth; increased rRNA precursor transcript level
Parent terms: is a altered rRNA or precursor level; is a increased ncRNA level during vegetative growth
Child terms with annotated genes: increased 35S rRNA precursor level (11); increased 27S rRNA precursor level (5); increased 23S rRNA precursor level (1); increased 22S rRNA precursor level (1)

Genes whose perturbation gives this phenotype (1):
- pac1 (double-strand-specific ribonuclease Pac1): pac1-A342T (amino_acid_mutation, Not assayed or wild type, transcript expression level) PMID:10445882

Further genes annotated to more specific terms (11):
- crb3 (rixosome complex WD repeat subunit Crb3)
- grc3 (polynucleotide kinase Grc3)
- grn1 (GTPase Grn1)
- ipi1 (rRNA processing protein Ipi1)
- las1 (rixosome complex/ Las1 complex endonuclease Las1)
- mamRNA
- mdn1 (midasin)
- rix1 (ribosome biogenesis protein Rix1)
- rpa49 (DNA-directed RNA polymerase I complex subunit Rpa49)
- snR107
- utp24 (rRNA endonuclease Utp24)
